Disease: nonphotosensitive trichothiodystrophy 4
Species: Rattus norvegicus
Database: Alliance of Genome Resources disease annotations
Description: A nonphotosensitive trichothiodystrophy that is characterized by brittle hair, short stature, decreased fertility and cognitive impairment without photosensitivity has material basis in mutations in the TTDN1 gene.
Identifier: DOID:0050528
Synonyms: MPLKIP-RELATED DISORDERS; nonphotosensitive trichothiodystrophy 1; Pollitt syndrome; trichorrhexis nodosa syndrome; trichothiodystrophy-neurocutaneous syndrome; trichothiodystrophy-neurotrichocutaneous syndrome of Pollitt
Parent terms: is a autosomal recessive disease; is a nonphotosensitive trichothiodystrophy
Evidence codes: IEA electronic annotation

Associated genes (1):
- Mplkip (M-phase specific PLK1 interacting protein): implicated via orthology, IEA based on MPLKIP (Hsa)
